GATA1 (GATA binding protein 1)
Homo sapiens, ChEA3 tissue library, heart

Content: genes co-expressed with the factor in samples of this tissue

Co-expressed genes (300):
HBM, HBQ1, POTEM, ALAS2, MT3, SCT, RP11-483E23.2, PHOSPHO1, GP9, HBA1, C1QL1, GP1BB, HBA2, NFE2, TSPO2, TRIM10, TULP1, PNCK, SCGB3A1, NLRP4, CT476828.21, CT476828.5, GCK, LRFN4, HBG2,
CRIP1, MARCHF11, TBC1D3D, RPL7AP33, POTEG, FAM197Y8, RP1-223H12.5, HIC1, NT5M, TGFB1I1, CLEC2L, KPNA7, OXER1, COL20A1, RP11-29O13.1, TSPY3, PCSK5, E2F1, B4GALNT3, CENPM, ARHGAP33, KLF1, ADORA2A, PAXX, PLEK2,
RHBDL1, CEND1, RASD2, RRAD, H2AX, TH, CETP, TEDC1, RP11-341G5.2, ARHGAP4, SEMA5B, CDKN2D, AC009299.4, CORO6, PRKAR1B, MRPL23, NT5C, H1-8, CT55, RP11-1212A22.7, RHOT2, ECI1, CLCNKB, TNFRSF13B, LRRC75B,
ADAM11, LCN12, MCRIP1, MADCAM1, TMC6, USP17L9P, KCNH3, PAK4, LKAAEAR1, HSPBP1, EBF4, FRMD1, RP5-1056L3.3, TELO2, PTMS, CACNG2, LY6G6F, RADIL, SAP25, HGFAC, DUX4L25, TNN, PRDM8, SHC2, USP17L20,
HIGD2A, SSBP4, AC012314.1, AC012314.2, AC012314.3, AC012314.4, AC012314.5, AC012314.6, CTC-756D1.1, ZFP57, ADRA1D, HSF1, PPP2R3B, SLC2A4RG, RP11-432M8.2, RP11-432M8.5, HAAO, SNTA1, RP3-510O8.3, TCF21, OIT3, DDAH2, RGS12, PYROXD2, HSPB2,
MXD3, TK1, SLC25A6, EPB42, RP11-974F13.1, EXOC3L1, PIN1, FOXN4, UCK1, SPC24, RP11-532L16.1, N4BP3, MYL7, DCHS1, CHTF18, HSPB1, HBZ, HAND2, ATP6V0CP3, FEV, RPL18, E2F2, CRACR2B, RP11-798K23.5, SHD,
CLN6, RNF207, DNAJC4, FXYD6, FAM89B, QRFPR, PTTG1, ADCK5, SAMD1, FGF18, AGER, TFR2, DNAL4, LRRC10, OR5BD1P, TSC22D4, LY6H, MBD3, NKX6-3, ZACN, ST6GALNAC4P1, NOP53, MOSPD3, FBXO46, DTYMK,
NAT14, ADAD1, HRAS, SLC45A2, LYL1, MIB2, LGALS7B, PAQR4, RAMP2, SGTA, PAGR1, MAG, SGSM3, CDCA3, TRABD, NEUROD6, MLST8, C1QTNF2, CIAO3, PHF19, DOK7, SH2B1, MAP2K2, GBA2, ATP5F1D,
SAPCD2, RP11-5A11.1, APLN, YJEFN3, NECAB3, CYP2AB1P, INPP5E, ANTKMT, TEDC2, ASPG, VPS28, CR769776.3, DYNC2I2, C1QTNF5, CIB2, ABHD17A, BACC1, RP11-393N4.1, GTSE1, RPL35, ENKD1, GOLGA8UP, SOX8, MAZ, RTL8A,
TCF19, HAGHL, CCDC187, TRGV5P, DTX3, PALD1, SEC14L3, VPS37B, USP17L22, RASIP1, TRIR, SF3A2, TSPAN9, PPP1R14C, PRRT2, KCTD15, TIPE1, PPP1R16A, CHKA, GATA6, TMUB1, TP53I13, MMP15, RFNG, CNTROB,
NCAPH2, SRF, ZC3H3, ADAM7, DND1P1, KIF1A, RALY, TIGD5, YJU2B, NT5DC2, RFXANK, HMGN2P19, UBALD1, ZBTB48, C3P1, TLNRD1, VSTM1, HNRNPA1P40, ZNF775, FAAP100, PTOV1, MZT2B, NUBP2, UBE2C, PAFAH1B3,
MAMDC4, LIMS2, MUS81, HPS1, KLHDC3, TRMU, PGAP3, MZT2A, COMTD1, RP11-206P5.2, INTS15, TMEM163, SCRIB, BRF1, KRT77, SLC35D3, COMMD4, LIME1, SIVA1, EGFL7, UBTFL8, LMNB2, REX1BD, ARVCF, PMF1
